cardiolipin biosynthetic process
Candida parapsilosis CDC317, Gene Ontology annotations

The chemical reactions and pathways resulting in the formation of cardiolipin, 1,3-bis(3-phosphatidyl)glycerol.

Identifier: GO:0032049
Parent terms: is a phosphatidylglycerol biosynthetic process; is a cardiolipin metabolic process
Aspect: biological process
Evidence codes: IEA electronic annotation

Genes annotated directly (1):
- CPAR2_302800 (uncharacterized protein): acts upstream of or within, IEA
